# histone pre-mRNA 3'end processing complex

Organism: Xenopus laevis
Source: Gene Ontology annotations
Aspect: cellular component
Evidence codes: ISS sequence or structural similarity

A ribonucleoprotein that binds to specific sites in, and is required for cleavage of, the 3'-end of histone pre-mRNAs. The complex contains the U7 snRNP and additional proteins, including the stem-loop binding protein (SLBP) and the exonuclease 3'hExo/Eri-1.

Genes annotated directly (1):
- ybx1.L (Y-box binding protein 1 L homeolog): part of, ISS

Identifier: GO:0071204
Synonyms: histone 3'end pre-mRNA complex
Parent terms: is a nuclear protein-containing complex; is a ribonucleoprotein complex
